Organism: Homo sapiens
Source: Human Phenotype Ontology gene annotations

Genes with this phenotype in their diseases (1):
- HINT1 (histidine triad nucleotide binding protein 1): Gamstorp-Wohlfart syndrome (OMIM:137200, 44/46)

Phenotype: Neuromyotonia
Peripheral nerve hyperexcitability manifesting as spontaneous discharges originating from motor axons or their terminals, lead to overactivity of muscles, typically manifesting as twitches, cramps and stiffness.
Identifier: HP:0034351
Synonyms: Peripheral nerve hyperexcitability
Parent terms: is a Abnormal peripheral nervous system physiology
